# VAX1 (ventral anterior homeobox 1)

Organism: Homo sapiens
Source: ChEA3 tissue library, colon
Content: genes co-expressed with the factor in samples of this tissue

Co-expressed genes (300):
RP11-810K23.10, RP11-810K23.7, RP11-17M15.4, KCNH7, BARHL2, NF1P7, SYT9, NF1P4, RP11-536C10.20, RP11-810K23.9, MED15P1, LRATD2, EPHA8, HOXC12, NXPH1, TMEM183AP1, LRRC63, MTATP6P16, LA16C-60G3.8, FAM81A, SMR3B, KNOP1P3, MTCO2P16, ELAVL2, CTAG2,
GTF2IP6, FOXG1, GLP1R, AL022345.7, KRTAP19-3, GAPDHP22, MANSC4, TENM2, KRT37, STXBP1, AP002414.1, TUB, RP11-1021O19.2, ADCY1, AC073415.2, ANP32E, LRRN3, COX7A2P1, ENSA, PPM1E, WIF1, LIMS1, TMX4, MAGEA13P, HOXC11,
RIMS4, MAGEA6, OR2H5P, LIX1, SLAIN1, TUBB8P4, FXYD6P2, AC003958.1, KRT41P, DPY19L2P5, RPL13AP, RP11-703I16.2, ALX1, LA16C-60G3.5, OR2H2, RBM11, PRPF3, GPC4, C1orf105, SPACA1, CTC-235G5.2, TARS2, NUDT11, STK38L, MAGEA12,
SCML2, RPL23AP76, ELOVL2, RP11-536C10.9, ILDR2, AC171558.1, AMER1, DSG1, FREM2, RP11-536C10.15, SLC25A24P2, OR4N1P, RP11-536C10.11, TFAP2B, COL26A1, CTD-2008P7.5, RP11-536C10.5, MTCO3P39, SNAP25, RPS15AP36, FNDC3CP, AC017079.3, RPRM, PNPT1, BNIP3P17,
NF1P6, DLX1, GPR179, FAM47DP, HDC, RP11-501C14.7, DSPP, IFIT1P1, OR7M1P, AK4P3, HDGFL1, HNRNPA1, LOC102724560, SLCO5A1, RP11-168A11.4, CSAG4, RP11-580J4.1, RP11-38J22.2, NPVF, CFAP100, CTC-412M14.6, RP11-294C11.11, AC171558.2, RP11-294C11.1, SNX18P2,
RP11-123M21.2, RPLP0P1, AL022345.10, SS18L2P1, LA16C-4G1.4, IL38, VN1R71P, PLAAT1, RFC3, HSD3BP1, RP11-241F15.10, ST6GALNAC4P1, IGLVIVOR22-1, RP11-294C11.3, SV2A, RUMY4, RP11-131M6.1, KRTAP19-5, CDX2, RP11-536C10.10, LMX1A, AC005740.3, MZT1, RP11-258C19.4, NUP58P1,
SSTR4, NR1I3, AC007325.3, AC023491.1, PODXL2, RP11-317N8.4, RADX, DNM1P49, RP11-576C12.1, NANOGNBP3, GABRA2, UBE2U, AC243790.1, CHML, RP11-166N6.1, AC004383.3, HERC2P11, MPP4, WDR33, ATPAF1, RP1-149A16.16, PSKH2, RP11-814E24.1, KRT32, E2F7,
RP5-874C20.7, UBXN7, PACRGL, HS6ST2, AC114776.1, RRM2P2, FTLP12, RPS11P1, VN1R108P, MAGEB6, RP11-76H14.2, RP11-263C24.3, IL5, HAO2, PCLAF, RP11-703I16.3, HOXC13, MEGF11, DBIP2, FBXO43, RP11-50D9.4, POLR2D, CTB-161M19.1, ZNF567, TRPV5,
CT55, RP11-326L17.1, NANP, ATP11C, AK4P5, MED15P6, RP11-496I2.4, RP11-496I2.7, DACH2, DMRT1, RP11-54D18.2, CENPL, GINS1, TARM1, LDHA, BTBD19, DDX18, LA16C-60G3.6, SIX6, REXO1L1P, RBM20, GOLPH3L, RP11-146E13.5, SUV39H2, KRT38,
SLC1A3, KRT35, MROH7, UQCRHP4, CTC-471J1.10, USP17L11, TRIM16L, EBPL, NAIF1, CYP4F27P, AC005682.6, GEMIN6, HCRTR2, BOLL, AC073065.3, BBS5, CHST10, ZNF556, GYS2, ZNF585B, SERAC1, RP11-536C10.21, SUV39H1, GRB14, BAGE5,
ASPNAT, RP11-208P4.1, SLC35G6, RP11-12A20.6, POLR3K, CSAG1, SOX14, NDUFB1P2, AL136097.1, SF3B3, DCUN1D2, PGM5P2, POU5F1B, MZT1P2, NDUFAF5, EXOSC2, RAB38, AR, CBX3P3, MAP7D2, RP11-536C10.3, SOX5, RP11-153I24.5, AC079753.4, FAM216A,
PRKD3, DIRAS2, ZNF639, SLC34A1, EPB41, PHF6, AC005822.1, DUX4L25, RP11-541H12.1, HLA-V, RP11-934B9.3, BORA, CYP27C1, RP11-565J7.1, UCHL1, LDHAL6DP, VPS33A, SMC1A, CTD-2008P7.6, GRAMD4P3, AC021106.1, ADAD1, KRT39, CDHR4, RP11-244F12.1
